Organism: Homo sapiens
Source: Harmonizome
Gene-disease associations curated from genetic association studies

## perphenazine
A member of the class of phenothiazines that is phenothiazine having a chloro substituent at the 2-position and a 3-[4-(2-hydroxyethyl)piperazin-1-yl]propyl group at the N-10 position. (Chemical Entities of Biological Interest Ontology, CHEBI_8028)
Genes: ASTN2, CLMN, FHOD3, RNF144A, SHISA9, SOX5

## migrane
disease cluster belonging to disease group neurological (Genetic Association Database)
Genes: LTA, TNF

## electrocardiogram pr interval
disease cluster belonging to disease group cardiovascular (Genetic Association Database)
Genes: ADIPOQ

## estrogens
Genes: CYP1B1, HSD17B1

## leptin
Genes: DOCK2

## gastric mucosa
The mucous coat of the stomach. (BRENDA Tissue and Enzyme Source Ontology, BTO_0001308)
Genes: IL17A, IL17F, MIF

## novelty seeking
disease cluster belonging to disease group psych (Genetic Association Database)
Genes: DRD4

## atherosclerotic disease
disease cluster belonging to disease group cardiovascular (Genetic Association Database)
Genes: APOE

## pretibial myxedema
A diffuse, non-pitting edema and thickening of the skin usually on the anterior aspect of the lower legs spreading to the dorsum of the feet. (Human Phenotype Ontology, HP_0200028)
Genes: CTLA4

## cys39arg mutation
disease cluster belonging to disease group other (Genetic Association Database)
Genes: NDP

## lofgren's syndrome
disease cluster belonging to disease group other (Genetic Association Database)
Genes: CCR2

## leishmaniasis, visceral
Genes: MBL2

## menstruation disturbances
Genes: ESR2

## age of menarche
disease cluster belonging to disease group developmental (Genetic Association Database)
Genes: ESR1, LEP

## startle reflex
disease cluster belonging to disease group psych (Genetic Association Database)
Genes: COMT, SLC6A3, SLC6A4

## cholesteatoma
Genes: GJB2, GJB6

## retinoschisis
Genes: RS1

## cyclosporine pahrmacokinetics
disease cluster belonging to disease group pharmacogenomic (Genetic Association Database)
Genes: ABCB1

## docosahexaenoic acids
Genes: GPC5

## childhood maltreatment
Genes: CRHR1

## werner syndrome
OMIM mapping confirmed by DO. [LS]. (Human Disease Ontology, DOID_5688)
Genes: WRN

## cystic fibrosis; paranasal sinus diseases; sinus
disease cluster belonging to disease group other (Genetic Association Database)
Genes: CFTR

## chlorpropamide pharmacokinetics
disease cluster belonging to disease group pharmacogenomic (Genetic Association Database)
Genes: CYP2C19, CYP2C9

## cholelithiasis; gilbert disease
disease cluster belonging to disease group metabolic (Genetic Association Database)
Genes: UGT1A1

## chemokines
Genes: EDIL3, GRM8, PI16

## dystonia;
Genes: THAP1, TOR1A

## etizolam pharmacokinetics
disease cluster belonging to disease group pharmacogenomic (Genetic Association Database)
Genes: CYP2C19

## osteomalacia
A bone remodeling disease that has_material_basis_in a vitamin D deficiency which results_in softening located_in bone. (Human Disease Ontology, DOID_10573)
Genes: VDR

## li-fraumeni syndrome; neoplasms
disease cluster belonging to disease group cancer (Genetic Association Database)
Genes: TP53

## antiphospholipid syndrome;
A hypersensitivity reaction type II disease that is characterized by recurrent venous or arterial thrombosis and/or fetal losses associated with characteristic elevated levels of antibodies directed against membrane anionic phospholipids (anticardiolipin). (Human Disease Ontology, DOID_2988)
Genes: BANK1, BLK, IRF5, STAT4


Collection: GAD Gene-Disease Associations
